Compound: AZUMAMIDE E
Species: Homo sapiens
Database: Probes & Drugs

Targets (12):
- NCOR1 (nuclear receptor corepressor 1): biochemical pActivity 7.6
- HDAC1 (histone deacetylase 1): biochemical pActivity 7.24; cellular pActivity 5.91
- HDAC5 (histone deacetylase 5): biochemical pActivity 5.0
- HDAC8 (histone deacetylase 8): biochemical pActivity 5.4
- HDAC3 (histone deacetylase 3): biochemical pActivity 7.6
- HDAC7 (histone deacetylase 7): biochemical pActivity 5.01
- HDAC4 (histone deacetylase 4): cellular pActivity 5.64
- HDAC2 (histone deacetylase 2): biochemical pActivity 7.15
- HDAC11 (histone deacetylase 11): biochemical pActivity 7.22
- HDAC6 (histone deacetylase 6): biochemical pActivity 4.92
- HDAC9 (histone deacetylase 9): biochemical pActivity 4.55
- HDAC10 (histone deacetylase 10): biochemical pActivity 7.7
